# mitochondrial translation

Organism: Xenopus laevis
Source: Gene Ontology annotations
Aspect: biological process
Evidence codes: IEA electronic annotation; ISS sequence or structural similarity

The chemical reactions and pathways resulting in the formation of a protein in a mitochondrion. This is a ribosome-mediated process in which the information in messenger RNA (mRNA) is used to specify the sequence of amino acids in the protein; the mitochondrion has its own ribosomes and transfer RNAs, and uses a genetic code that differs from the nuclear code.

Genes annotated directly (5):
- mrps7.L (mitochondrial ribosomal protein S7 L homeolog): acts upstream of or within, ISS
- ptcd3.L (pentatricopeptide repeat domain 3 L homeolog): acts upstream of or within, IEA; ISS
- mrpl45.L (mitochondrial ribosomal protein L45 L homeolog): acts upstream of or within, ISS
- tsfm.L (Ts translation elongation factor, mitochondrial L homeolog): acts upstream of or within, ISS; IEA
- mrps24.S (mitochondrial ribosomal protein S24 S homeolog): acts upstream of or within, ISS

Genes annotated directly: acts upstream of or within, IEA (11):
chchd1.L, gatb.L, gatc.L, gfm2.L, mrpl43.L, mrpl52.L, mrpl52.S, mrps18b.L, mrps18b.S, mrps35.L, qrsl1.L

Further genes annotated to more specific terms (3):
gfm1.L, mtrf1.S, mtrf1l.L

Identifier: GO:0032543
Synonyms: mitochondrial protein anabolism; mitochondrial protein biosynthesis; mitochondrial protein formation; mitochondrial protein synthesis; mitochondrial protein translation
Parent terms: is a translation; part of mitochondrial gene expression
Child terms with annotated genes: mitochondrial translational elongation (1); mitochondrial translational termination (2)
